autosomal recessive nonsyndromic hearing loss 1A
Homo sapiens, GenCC gene-disease validity submissions

Identifier: MONDO:0009076

Genes (2):
- GJB2 (gap junction protein beta 2): strong (autosomal recessive, Labcorp Genetics (formerly Invitae)) PMID:9285800 PMID:9328482; definitive (autosomal recessive, Laboratory for Molecular Medicine); definitive (autosomal recessive, G2P) PMID:8789457 PMID:9139825; strong (autosomal recessive, PanelApp Australia) PMID:9529365 PMID:11179004
- GJB3 (gap junction protein beta 3): limited (autosomal recessive, Ambry Genetics); moderate (autosomal dominant, G2P); moderate (autosomal recessive, G2P)
